Organism: Homo sapiens
Source: ChEA3 tissue library, pancreas
Content: genes co-expressed with the factor in samples of this tissue

Co-expressed genes (300):
KLHL24, ZNF658, KLHL32, TBC1D23, YIPF5, LCA5, SLC9C2, PELI1, LRRC70, CAPZA2, LRRN3, FNDC9, GPR183, BBS9, ZNF501, F11, CXCL8, TSHB, SPATS1, GTF2B, CTB-16J4.1, CTD-2525I3.8, CTSO, RGS7BP, WIPI1,
RAB18, ZNF24, JHY, RSBN1, ZBTB43, CYP39A1, CCL3L3, AC016582.2, MINAR1, ZBTB6, CCL3, SEPTIN7P6, C9orf72, OR52I2, RALYL, FBXO8, RP5-1059H15.1, PNPLA8, CTC-429C10.7, RANBP6, IGKV1-12, AL049758.2, POLI, MTND1P16, SLC71A1,
CLCP2, CASKP1, MTND6P6, PWWP3B, OR5BE1P, CTD-2552B11.3, DHX40, EDDM3A, SAMTOR, AC245015.1, RP11-40C6.2, RP11-549B18.3, MTCO1P35, EIF4E2P2, KCTD9P1, RP11-337C18.4, RP11-534P19.1, RP3-323K23.3, PPP1CB, CH17-38B12.4, AF186192.5, CLTRN, RP11-812D23.1, CCNJP2, RP11-208G20.3,
RP5-1068H6.1, KRTAP13-1, OR6C76, DNAJB9, ZNF823, FMR1NB, SALL4P5, KRTAP23-1, PUDPP3, RP1-90J20.14, RP11-3J11.1, RP11-312B18.1, TRIM51, RP11-5P18.3, DDX4, RARRES2P8, OR13D1, VN1R107P, RP11-14I17.1, TSSK1B, TRGVB, RP11-471L13.3, RP11-556O9.3, CTB-113I20.1, PES1P2,
RP11-163O19.16, RP11-480N24.4, ANKMY2, ZNF396, TAF13P2, OSTCP6, TXNDC8, CHMP1B, HSD17B7P1, AC144568.4, CUL4AP1, CTD-2272G21.3, RBMS2P1, PRR13P3, RP11-79C6.1, NECAP1P2, DEPTOR, LARP7P2, PON3, SPAG11B, SUCLA2P3, UFM1, COX7A2P1, CHRNB3, RP11-586E1.1,
PHB1P7, CTC-523E23.10, ACBD3, ZRANB1, RP11-29B11.5, MCCD1P2, NXF2, RP11-115C21.4, KIAA0232, RP11-93M12.1, TRIM53BP, RP11-972P1.8, ZNF658B, RPL12P11, RP1-8B22.2, MOAP1, KCTD9P4, PDCD4, MIX23P1, TBC1D15, DNAJB14, DNAJC27, MTND5P16, AL138706.1, RP11-517B11.6,
AC087392.1, IL13RA2, ENPP7P5, PHB1P1, MRPS15P1, IPMK, AC015922.7, GARIN6, LZTFL1, ABI1, SNX2, DPY19L2P4, NDUFB4P6, RORA, RPL39P38, RP11-11M20.2, SRP68P3, RP11-757C15.4, RP3-399J4.2, RP11-478C6.2, POLK, HMGB1P16, STX12, RP11-684B2.3, TAS2R64P,
WTAP, RPL17P1, TOPORS, PHB1P12, RAB33B, SGMS1, RP1-95L4.3, MCPH1, ZNF433, GRIK1, ZSCAN12, EIF4E1B, ZNF148, CTD-3193K9.1, PTGFR, XTBD1P1, CPLX4, MCCD1, COG2, GABARAPL1, GOLPH3L, AC006539.6, CDC42P4, RP11-290D2.5, SNX25,
ARFGAP3, SRP72P2, PDHA1P1, IPPK, C5orf58, AC018463.4, MRAP2, FOXI1, RP11-626K17.5, WBP2P1, YPEL5, DYRK2, OR6M1, RP11-360D2.2, FAAH2, RP11-478C1.8, ZNF197, DNAH7, CD8B2, GABRQ, SECISBP2L, UGT2B26P, YPEL2, CTD-2126E3.5, HMGB3P22,
AC067945.3, NT5C1B, CBY3, RP11-357G3.2, AC104650.1, STXBP3, CD300C, UBE2D3, RPL23AP91, GARIN1B, ZNF410, CMTM6, HMGB1P17, RP11-1415C14.4, PEX2, MAGEB18, FBXO33, PRMT9, RP11-555K12.1, PIGA, CTD-2319I12.3, DNAJC3, CTBP2P8, CNOT7, PJA2,
RP5-988G15.1, PRSS45P, HIGD1AP12, TMEM200A, ARL6IP5, CYLD, LNX1, UFL1, S100G, HIPK1, HIPK3, ODF4, POLR2M, PPM1A, PELI2, RNF13, EAF1, RP11-532F6.2, SARAF, FEM1C, SDCBP, VEGFD, ABHD5, ZNF559, AL022344.2,
PLEKHF2, RP11-467J12.2, SUSD4, RABL3, FBXL5, MISO1, SEPTIN4, ATMIN, SPOPL, ADAMTS5, TMF1, CLDN12, HNRNPH2, RP11-223J15.2, DBR1, TTLL8, RP11-452K12.6, TEX14, RP13-395E19.4, RTCB, ZIM2, CH17-385C13.2, FBXO21, GPBP1L1, RPL13AP23

Transcription factor: HBP1 (HMG-box transcription factor 1)
